Set: FOXP2 21765815 ChIP-ChIP NEURO2A Mouse
Species: Mus musculus
Database: Enrichr library ChEA 2022
Study: PMID:21765815
Set type: target genes near binding peaks of a transcription factor in ChIP experiments
Resource: https://maayanlab.cloud/chea3/

Genes (726):
Plxna2, Enpp2, Rnf25, Cdk9, Steap1, Tspan10, Nin, Tbx22, Pank1, Cbln2, Eef2k, Cbx1, Foxn2, Ppp1r1b, Naca, Crabp1, Sdccag8, Atp6v1d, Sox5, Dppa4, Abi3, Pnrc2, Ms4a1, Trim28, Rps6ka3,
Mep1b, Sh3gl1, Irx3, Acin1, Impg1, Ctrl, Zswim2, Rabgap1, Tmem65, Arg2, Arpp19, Lmnb1, Map2k2, C1qtnf7, Rnf130, Sema4f, Arrdc2, Cdyl2, Jph3, Ash2l, Havcr2, Marveld1, Tlk1, Tnks, Spag9,
Olfm4, Gmps, Paip2, Slc12a9, Zfp36l1, Scn3b, Trappc3, Kcnv2, Zbtb5, Ina, Oxgr1, Ovgp1, Kctd4, Srbd1, Invs, Moxd1, Rras2, Pon2, Plag1, Mtpn, Cd53, Ppp1r10, Slc17a1, Purg, Scn7a,
Entpd7, Kcnmb4, Isl1, Klk9, Mesp2, Isg15, Matr3, Sardh, Nfat5, Grm3, Ebp, Siah2, Gem, Nsg1, Phkg2, Eef1b2, Atg7, Clk2, Tcf4, Lgals3, Ccdc91, Sv2a, Mfn2, RNASET2, Rfc4,
Bag1, Gpr21, Clcn1, Pacs1, Slc38a12, Opa3, Gdap1l1, Tbx20, Inhbb, Wdr18, Pdha1, Spata1, Notch2, Nr2f1, Scn2b, Ssu72, Hesx1, Gdpd1, Lrrtm2, Rpl31, Fbxl13, Echdc1, Fgf1, Tpbg, Ube2f,
Malt1, Tmem38b, Elavl4, Pdia4, Bub1b, Kcnip4, Catsper3, Tnfrsf11b, Nfe2l3, Pttg1ip, Lpl, Klhdc2, Aup1, Hsfy2, Negr1, Cacnb3, Tmprss13, Mpz, Plk2, Rpgr, Panx1, Psen1, Dolpp1, Sumf1, Rpe,
Cnksr2, Selp, Igf2bp3, Uspl1, Prkab1, Sema3a, P4ha1, Mks1, Ass1, Mtmr2, Pcdhgc3, Pcdhb16, Mpp1, Nid1, Fbxo39, Vgll1, Tecta, Slc13a3, Rtbdn, Krtap6-1, Noc4l, Pigc, Dgat2, Traf3ip3, Rapgef4,
Etv2, Prima1, Ntn4, Prop1, Suv39h1, Gkn1, Tpk1, Myh2, Chaf1a, Gpm6a, Otop3, Tdp1, Tmem126b, Wbp1, Tm2d3, Mbd3l1, Smpdl3b, Gabrg1, Ngrn, Hoxd10, Boc, Pak3, Pi16, Cd2ap, Calu,
Ffar1, Plcb3, Fchsd2, Slc10a2, Mbtd1, Fbxl12, Cck, Dock8, Mapk8ip3, Kcnu1, Il3, Kif20a, Gpc6, Psmd6, Rpl21, Hoxd1, Bax, Rpl10, Clic4, St3gal6, Kctd13, Ccnl2, Alg2, Prr3, Cbln1,
Mapk9, Sytl2, Ednra, Ptp4a1, Tmed2, Cacna2d1, Ednrb, Lpp, Rbm7, Etv1, Cacna1f, Fech, Gphn, Pla2g4a, Tspan13, Fbxl4, Tbc1d19, Ptch1, Bet1, Twist1, Klhl15, Clcc1, Tcf12, Gdpd3, Slc45a1,
Fmo2, Nploc4, Ubl7, Cga, Fxyd2, Abca6, Dlat, Rpa3, Slc14a1, Sh3yl1, Rab30, Ddhd1, Ppp1r14b, Col23a1, Mafk, Il12b, Ywhah, Nfia, Gabrq, Ssb, Elmod1, Mansc1, Sri, Mrpl38, Cox7c,
Htr1b, Cul1, Sltm, Pim1, Jak1, Zfp36, Ciz1, Ctrb1, Cycs, Pla2g10, Osbpl5, Serpinc1, Ncam1, Arhgap25, Gnal, Triap1, Kcnn1, Col24a1, Cited2, Dnm1, Cit, Sdk1, Creb3l2, Rasgrf1, Pttg1,
Cs, Bmp7, Ankmy2, Sry, Leprotl1, Pgam5, Psme4, Vps26b, Baz2b, Arg1, Osbpl6, Cd200r1, Pcdha2, U2af2, Pitx2, Laptm4a, P2ry13, Cnih4, Hoxa2, Gtf3c4, Slc2a3, Rhod, Dicer1, Anapc10, Gtf3c3,
Sox17, Gramd1a, Scgn, Ptgfrn, Slc33a1, Chic1, Pdc, Thbs2, Ppil4, Suv39h2, Lrrc43, Pde5a, Ntrk2, Cul4a, Ddb1, Acyp1, Slc39a12, Npffr2, Rln1, Pax5, Hdac3, Adh7, L3mbtl2, Cldn14, Mapk8,
Serpina12, Rpgrip1, Pitpnc1, Lsg1, Snai3, Gcc2, Ywhae, Casq2, Brs3, Efnb2, Arl11, Glra2, Garnl3, Gcsh, Ctse, Calm2, CES2, Ddx59, Nfil3, Cask, Pcdhb11, Igsf9, Il22ra2, Epsti1, Wasf1,
Mmaa, Stx7, Ints8, Sertad4, Ccrl2, Elovl6, Mapk4, Chrna1, Klf6, Exosc9, Rnf17, Pklr, Paqr3, Slc5a12, Slc12a2, Slc41a1, Ptdss2, Prdm8, Smurf1, Pkdrej, Dnmbp, Eya1, Ahsg, Pik3r2, Cstf2t,
Piga, Taf13, Msrb3, Drc5, Gne, Dnajc18, Tm2d1, Vip, Gmip, Gjb6, Arx, Hyou1, Mapk3, Rhot2, Cdk2ap2, Galc, Mapkapk2, Robo4, C1qtnf2, Cyfip1, Pou3f2, Eda2r, Prokr2, Alkbh5, Dusp6,
Ndufa8, Rpa2, Tbc1d23, Vps11, Vps37b, Ampd3, Trib2, Sytl5, Smarcd3, Sycn, Dtnb, Morc1, Lnpep, Tank, Ciapin1, Ugt1a1, Umps, Ankrd23, Armc1, Csde1, Wfdc12, Tectb, Vil1, Sf1, Tnnc1,
Acyp2, Cdh12, Tram1l1, Cbx6, Ndufb8, Scfd1, Nedd1, Elk3, Slc4a1ap, Nap1l4, Nrn1, Dmgdh, Rbbp6, Hsd17b3, Rpsa, Taf15, Tac1, Naalad2, Atp1b1, Inhba, Pptc7, Tcfl5, Slc25a36, Gpr50, Dlgap1,
Pcdh20, Clk1, Ddit4l, Spata17, Neurod6, Edil3, Cstf3, Col3a1, Rev3l, Rab28, Myl4, Chrac1, Islr2, Nrp2, Clasp2, Slco2a1, Nherf4, Dhrs9, Sfxn4, Creb3l3, Got1l1, Srl, Ovol2, Cdc16, Nfkbie,
Mcph1, Kif27, Adcy1, Gucy2c, Reps2, Ppfibp1, Dag1, Mest, Gngt1, Xrn2, Prss2, Lancl2, Cwf19l2, Batf2, Mynn, Gpbp1, Ap3b1, Ntng1, Tdrd3, Hpcal1, Mtus1, Nap1l5, Med6, Paqr7, Mrps10,
Ube2j2, Pgc, Plac1, Gpr85, Cst11, Gla, Rab17, Robo2, Habp2, Alcam, Gad1, Tnpo1, Psma3, Specc1, Lsm11, Pou2f1, Nmi, Pnma3, Brd4, Mip, Rnf24, Kel, Tkt, Rel, Maml3,
Ifna14, Osbpl11, Clec2d, Nek3, Btla, Dusp16, Zranb1, Gata3, Rpl7l1, Dcun1d5, Nap1l2, Pitpnm2, Myom2, Epha6, Thrsp, Ly6h, Acvr2a, Tlr9, Ubb, Gpr176, Tdrd1, Unc50, Gnai1, Slc39a10, Flt1,
Eif2d, Cdk8, Gabra4, Fnbp1l, Pask, Magee1, Gpr65, Asb2, Stam, Cops7a, Npr1, Pmch, Scml2, Lrba, Sfrp5, Nptn, Zc3h11a, Phex, Ldb2, Usf1, Lrrn1, Sema6d, Psmd12, Esr1, Ppp1r7,
Nuak1, Nr1i2, Chmp2b, Foxc1, Mat2b, Ebf2, Cryga, Btg4, Prkaa1, Fxyd7, Fahd1, Moap1, Celsr3, Pgam1, Taar5, Rhoj, Cngb3, Lipc, Dtna, Siae, Elac1, Spsb3, Paqr5, Bard1, Pik3r1,
Gga1, Csmd1, Lmod2, Creg2, Trim31, Tbc1d15, Nup210, Mthfd1, Arhgap23, Rhpn2, Ggn, Ulk1, Pigp, Gsk3b, Fut8, Aak1, Atp1a3, Pclo, Pmp2, Has1, Lep, Rab9b, Pus3, Dcps, Akr1d1,
Sirt5, Mrpl11, Ldhb, Aard, Pdxp, Cacna1a, Prcp, Rasgrp3, Vps54, Pdhx, Ctnnd1, Ezh2, Dach1, Xcr1, Pkig, Slc16a13, Nppa, Slc24a1, Pdcd10, Hint1, Hectd2, Ppy, Etv5, Ndufa2, Tert,
Htr1a, Nedd8, Pstk, Kbtbd2, Jph4, Angptl7, Slc4a3, CES3, Bcl2l11, Slc7a14, Spesp1, Tsn, Rpl27, Hmgn3, Ddx52, Cenph, Smarca1, Hif1an, Chrnb4, Cnnm4, Dmrta1, Prpf6, Hyi, Aptx, Kctd8,
Magoh, Ccdc22, Col25a1, Hrg, Rrh, Ccr4, Mast1, Znrf2, Zfp90, Akap10, Gpr22, Blmh, Ptprj, Ufm1, Hdac8, Lrp6, Rgs4, Arhgap28, Arid5b, Ccdc69, Cnr2, Smn1, Birc5, Snrpa, Dmbt1,
Taf6
